# PTF1A related regulatory pathway

Organism: Homo sapiens
Source: Harmonizome dataset WikiPathways Pathways 2024
Set type: pathway
Association: protein-pathway associations from curated pathways
Measurement: association by literature curation

Genes (11):
FGF10 PDX1 CTNNB1 NOTCH1 PTF1A KAT2B NKX6-1 RBPJ HES1 PROX1 RBPJL

Link: https://www.wikipathways.org/pathways/WP4147.html
